Organism: Aspergillus nidulans FGSC A4
Source: Gene Ontology annotations
Aspect: cellular component
Evidence codes: IBA biological aspect of ancestor

Genes annotated directly (1):
- ANIA_01668 (TFIIH/NER complex subunit TFB3): part of, IBA

GO term: CAK-ERCC2 complex
A protein complex formed by the association of the cyclin-dependent protein kinase activating kinase (CAK) holoenzyme complex with ERCC2.
Identifier: GO:0070516
Synonyms: cyclin-dependent protein kinase activating kinase holoenzyme-ERCC2 complex
Parent terms: is a nuclear protein-containing complex
